# digestive system process

Organism: Danio rerio
Source: ZFIN single-gene phenotypes, by affected structure or process
Aspect: biological process

A physical, chemical, or biochemical process carried out by living organisms to break down ingested nutrients into components that may be easily absorbed and directed into metabolism.

Genes whose perturbation gives this phenotype (1):
- ret (ret proto-oncogene receptor tyrosine kinase): (disrupted) AB + MO5-ret ZDB-PUB-090123-1

Further genes annotated to more specific terms (11):
- tert (telomerase reverse transcriptase)
- dot1l (DOT1 like histone lysine methyltransferase)
- unc45a (unc-45 myosin chaperone A)
- ptbp1a (polypyrimidine tract binding protein 1a)
- pik3c3 (phosphatidylinositol 3-kinase, catalytic subunit type 3)
- chd7 (chromodomain helicase DNA binding protein 7)
- mllt10 (MLLT10 histone lysine methyltransferase DOT1L cofactor)
- lmod1a (leiomodin 1a (smooth muscle))
- pax3b (paired box 3b)
- sox10 (SRY-box transcription factor 10)
- tcf7l2 (transcription factor 7 like 2)

Identifier: GO:0022600
Parent terms: is a system process; part of digestion
Child terms with annotated genes: maintenance of gastrointestinal epithelium (6); defecation (1); mastication (1); intestinal motility (4)
